# eye morphogenesis (GO:0048592)

Organism: Danio rerio
Source: FishEnrichr library GO Biological Process 2018
Set type: genes annotated to a Gene Ontology biological process

Genes (38):
- agtpbp1 (ATP/GTP binding carboxypeptidase 1)
- aldh1a2 (aldehyde dehydrogenase 1 family, member A2)
- apc (APC regulator of WNT signaling pathway)
- axin1 (axin 1)
- bco1 (beta-carotene oxygenase 1)
- ccnd1 (cyclin D1)
- cct3 (chaperonin containing TCP1, subunit 3 (gamma))
- cdh2 (cadherin 2, type 1, N-cadherin (neuronal))
- cdh4 (cadherin 4, type 1, R-cadherin (retinal))
- dctn2 (dynactin subunit 2)
- dharma (dharma)
- epb41l5 (erythrocyte membrane protein band 4.1 like 5)
- fgfrl1a (fibroblast growth factor receptor like 1a)
- gja3 (gap junction protein, alpha 3)
- hs6st2 (heparan sulfate 6-O-sulfotransferase 2)
- hsp70
- ift122 (intraflagellar transport 122 homolog (Chlamydomonas))
- kif22 (kinesin family member 22)
- lama1 (laminin subunit alpha 1)
- lamb1a (laminin subunit beta 1a)
- mab21l2 (mab-21-like 2)
- mfap2 (microfibril associated protein 2)
- ndr2 (nodal-related 2)
- nsfa (N-ethylmaleimide-sensitive factor a)
- pard3ab (par-3 family cell polarity regulator alpha, b)
- pim1 (Pim-1 proto-oncogene, serine/threonine kinase)
- pitx2 (paired-like homeodomain 2)
- plxnd1 (plexin D1)
- rab11fip4a (RAB11 family interacting protein 4 (class II) a)
- rax (retina and anterior neural fold homeobox)
- rdh5 (retinol dehydrogenase 5 (11-cis/9-cis))
- sharpin (SHANK-associated RH domain interacting protein)
- sox11a (SRY-box transcription factor 11a)
- sox11b (SRY-box transcription factor 11b)
- sox2 (SRY-box transcription factor 2)
- ubr3 (ubiquitin protein ligase E3 component n-recognin 3)
- vangl2 (VANGL planar cell polarity protein 2)
- wnt11 (wingless-type MMTV integration site family, member 11)
